Organism: Homo sapiens
Source: miEAA, miRPathDB Reactome mature

microRNAs (30):
hsa-miR-1233-5p, hsa-miR-126-3p, hsa-miR-1275, hsa-miR-128-1-5p, hsa-miR-128-2-5p, hsa-miR-133a-5p, hsa-miR-133b, hsa-miR-135a-5p, hsa-miR-144-5p, hsa-miR-200b-3p, hsa-miR-200c-3p, hsa-miR-221-3p, hsa-miR-224-5p, hsa-miR-31-5p, hsa-miR-3127-5p, hsa-miR-34a-5p, hsa-miR-3678-3p, hsa-miR-4260, hsa-miR-4436a, hsa-miR-451a, hsa-miR-4665-5p, hsa-miR-491-5p, hsa-miR-5000-3p, hsa-miR-524-3p, hsa-miR-525-3p,
hsa-miR-574-3p, hsa-miR-655-3p, hsa-miR-6716-5p, hsa-miR-6778-5p, hsa-miR-92a-3p

microRNA set: EPH-Ephrin signaling
